microRNA set: trans-Golgi network membrane organization (GO:0098629)
Species: Homo sapiens
Database: miEAA, GO Annotations indirect mature

microRNAs (3):
hsa-miR-151a-3p, hsa-miR-18a-3p, hsa-miR-30d-5p
